Organism: Homo sapiens
Source: DSigDB
Evidence: PubChem bioassay activity

Targets (1):
- KCNH2 (potassium voltage-gated channel subfamily H member 2): Potency 5.6234 uM

Compound: Tropisetron hydrochloride
